myofibrillar myopathy 11
Homo sapiens, GenCC gene-disease validity submissions

Identifier: MONDO:0030927

Genes (1):
- UNC45B (unc-45 myosin chaperone B): moderate (autosomal recessive, Ambry Genetics); strong (autosomal recessive, Labcorp Genetics (formerly Invitae)) PMID:33217308; strong (autosomal recessive, G2P) PMID:33217308; strong (autosomal recessive, PanelApp Australia) PMID:33217308
